cellular response to amino acid stimulus
Homo sapiens, Harmonizome dataset GO Biological Process Annotations 2023

Any process that results in a change in state or activity of a cell (in terms of movement, secretion, enzyme production, gene expression, etc.) as a result of an amino acid stimulus. An amino acid is a carboxylic acids containing one or more amino groups. (Gene Ontology, GO_0071230)

Link: http://amigo.geneontology.org/amigo/term/GO_0071230
Set type: biological process
Association: gene-biological process associations from curated gene annotations
Measurement: association by literature curation

Genes (36):
CAPN2, CASTOR1, CASTOR2, CASTOR3P, CPEB1, CPEB3, CPEB4, FYN, GLRA1, GLRA2, IPO5, KLHL22, LAMTOR1, LAMTOR2, LAMTOR3, LAMTOR4, LAMTOR5, LARS1, MTOR, NEURL1, NSMF, RPTOR, RRAGA, RRAGB, RRAGC,
RRAGD, SESN1, SESN2, SESN3, SH3BP4, SLC38A9, SPAAR, STAMBPL1, UBR1, UBR2, XBP1
